abnormal otolithic membrane morphology
Mus musculus, Mouse Genome Informatics, Mammalian Phenotype annotations of single-gene genotypes

any structural anomaly of the gelatinous membrane which is supported by the stereocilia of the hair cells of the maculae of the saccule and utriculus of the inner ear; adhering to its surface are numerous calciferous crystalline particles called otoliths (statoconia)

Identifier: MP:0002895
Synonyms: abnormal octoconial membrane morphology; abnormal otolithic part of statoconial membrane morphology
Parent terms: is a abnormal vestibular labyrinth morphology
Child terms with annotated genes: abnormal otolith morphology (32); detached otolithic membrane (3)

Genes whose perturbation gives this phenotype (7):
- Espn (espin): Espn<je>/Espn<je>
- Tecta (tectorin alpha): Tecta<tm1Gpr>/Tecta<tm1Gpr> PMID:11087000
- Myo6 (myosin VI): Myo6<sv>/Myo6<sv> PMID:5980120
- Scarb2 (scavenger receptor class B, member 2): Scarb2<tm1Psa>/Scarb2<tm1Psa> PMID:12620969
- Otog (otogelin): Otog<twt>/Otog<twt> PMID:11178734
- Slc26a4 (solute carrier family 26, member 4): Slc26a4<tm1Egr>/Slc26a4<tm1Egr> PMID:11152663; Slc26a4<loop>/Slc26a4<loop> PMID:20442411
- Pcdh15 (protocadherin 15): Pcdh15<av-3J>/Pcdh15<av-3J> PMID:15952048; Pcdh15<av-Tg2742Rpw>/Pcdh15<av-Tg2742Rpw> PMID:15952048

Further genes annotated to more specific terms (27):
Kcne1, Atg5, Ap3d1, Oc90, Foxi1, Noxo1, Nox3, Kcnq1, Bloc1s5, Tmc1, Lmx1a, Slc30a4, Atf2, Atp6v1b1, Kit, Atg4b, Cyba, Cdh23, thd, co, Otop1, Bloc1s6, Zeb1, Atp2b2, Cachd1,
Atp6v0a4, S1pr2
